# NKX1-2 (NK1 homeobox 2)

Organism: Homo sapiens
Source: ChEA3 tissue library, circulatory
Content: genes co-expressed with the factor in samples of this tissue

Co-expressed genes (300):
RP11-348A7.1, RP5-1121H13.1, RP11-260A9.1, RP11-325O24.2, OR7E35P, RP11-101B14.1, OR5M9, RPL23AP22, CICP4, RP1-258N20.3, ARL5AP4, DYNLL1P3, MOCS1P1, TUBB4BP7, SEMG1, HMGA1P6, XXYAC-YM21GA2.1, RP11-1072N2.2, SPTLC1P4, PRKACG, SUMO2P7, HAUS6P2, KB-1396H2.2, RPL31P57, OR56B4,
PPIAP25, AC097523.3, AC115617.2, RP11-758G22.2, PPIAL4D, GOLGA8CP, RP11-432M8.18, RP11-69M1.4, CRP, PSPC1P1, OR5C1, NF1P7, RPL32P31, RPL22P18, CTD-2345M20.2, ARMC10P1, CTC-512J12.6, PDCL3P3, CTB-162E12.1, TNRC18P2, ABBA01000934.1, WI2-89927D4.1, RP11-278L15.7, CCDC13, BTBD10P1,
RP5-836E8.1, CH17-64J14.6, PPIAP21, RP11-304F15.5, QRSL1P1, AC027612.1, RP11-91A18.1, HMGB1P44, CTD-2538A21.1, OSBPL9P2, NEK2P4, SLC10A2, CTD-2207O23.12, RP11-718B12.1, LALBA, RP11-537H15.4, RP11-709P2.1, RP11-153M7.1, CDC27P3, RP11-307P22.1, KRT36, AC004019.10, RPL7P16, PSMC1P8, RP11-128A6.3,
DYNLL1P2, BANF2, HMGN1, CH17-140K24.8, PABPC1L2A, DASS-23B5.1, PDX1, SPATA31E2P, DUX4L25, OR4A6P, TOX3, RP5-945F2.1, IGKV2D-24, SPRR3, HLA-F, OR5BR1P, PNPT1P2, VN1R53P, CTD-3187F8.6, AC079248.1, PPP1R26P3, CH17-224D4.1, RP11-814E24.1, PIPSL, IGHV3-25,
OR2H1, OR2W1, POU5F1P7, RP11-468N14.11, TRBV5-7, FAM9A, POM121L4P, RP11-93H10.1, IGKJ5, SBK1, NOS2P4, RP11-432M8.5, DMRTC1, DMRTC1B, GHC-1077H7.2, AL121578.7, CH17-212P11.5, AC245015.1, CT476828.20, AC013439.4, GOLGA2P9, RP1-292L20.2, CYP4F9P, HAUS8P1, OR11J2P,
RP1-197J16.2, RP11-529A4.16, RP13-24G8.2, SYF2P1, VN1R104P, IGHD, PPIAL4G, SAGE2P, MROH7, FGA, IGHJ6, ZNF585B, RP11-170L3.6, RP11-501H19.2, TMCO5B, TARM1, RBM47, RP11-436M15.1, HLA-V, GABRA2, FAM30C, ATP5PBP4, CTD-2351A8.1, IGHV3-57, KRTAP5-6,
MTND4LP20, PRAMEF15, PRAMEF26, RP11-363G10.3, RP13-644M16.4, UBQLN1P1, OR4K6P, TRIM71, OR5I1, TXNL1P1, GABRA3, BTBD19, RP11-844G16.1, OR6N2, RP11-361M4.1, REG3A, KCNJ6, GABRA1, C9orf152, TRBV7-4, ADAP1, FAM90A10, RP11-44N17.1, CHCHD2P2, TRAJ45,
USP17L9P, XRCC6P3, KRT26, PRPS1P1, AC009506.2, DUX4L19, AC010878.3, HMGB3P20, OR6C65, PEX12P1, HMGB1P17, TNFRSF13B, POU2AF1, NUPR1, GRM2, KRTAP13-4, RP11-529O20.2, MTND6P10, IGKV1-33, RP11-404K5.2, SIX6, CRNN, RP11-341D18.6, AC009237.13, AC009237.5,
AC130464.1, AC151960.1, IGKV3D-25, NR1H5P, OR14C36, OR2U1P, OR51H2P, PDCL2P1, RP11-323C15.1, RP11-432M8.20, RP11-529A4.9, RP11-321E2.2, OR6C66P, LARP1BP3, USP17L22, WDR87, TTBK1, RP13-347D8.7, RP3-393P12.1, ADGRF2P, CCER1, RP11-114H24.4, NANOGP10, RP11-633G11.1, TRIM15,
AC114783.1, BORCS8, MTND2P11, SRRM4, IGKV1D-12, PGAM4P2, ANTXRLP1, LINGO3, MS4A1, RP11-598D12.5, MTND1P26, TNRC18P3, GPRC5A, AC144838.2, RP11-249L12.1, IGHJ3P, SALL4P2, CDC42P5, MUC7, IGLV6-57, IGKV6-21, RP11-108O10.8, AP000357.4, CCDC182, TRAJ12,
MAGEB18, VN1R32P, E2F4P1, TRGJP1, ARRDC5, TUBB8P8, FRMPD2B, RP11-429P3.2, HSPE1P26, NMNAT1P3, CFAP126, RP11-405F3.2, RPL14P1, BANK1, PDP2, TRAV38-1, CTNNA2, SEPTIN7P2, DCANP1, RPL31P54, RP11-578F21.4, IGHV3-73, REG1B, NUDCD2, RP11-647P12.2,
REG1A, CR2, GOT2P1, SAGE4P, MTCYBP11, MLECP1, DUX4L18, AC009784.4, GOLGA6L2, TMEM78, PCYT1B, C12orf42, GPC2, SLC12A5, RP11-317B7.2, RP11-368M16.7, FRG2IP, IGKV2-30, SMIM17, PDCL3P4, KRTAP24-1, IGKJ4, PRAMEF5, TRBV19, TM2D1
